endonucleolytic cleavage in ITS1 to separate SSU-rRNA from 5.8S rRNA and LSU-rRNA from tricistronic rRNA transcript (SSU-rRNA, 5.8S rRNA, LSU-rRNA)
Drosophila melanogaster, Gene Ontology annotations

Endonucleolytic cleavage between the SSU-rRNA and the 5.8S rRNA of an rRNA molecule originally produced as a tricistronic rRNA transcript that contained the Small SubUnit (SSU) rRNA, the 5.8S rRNA, and the Large SubUnit (LSU) rRNA, in that order, from 5' to 3' along the primary transcript.

Identifier: GO:0000447
Parent terms: is a endonucleolytic cleavage of tricistronic rRNA transcript (SSU-rRNA, 5.8S rRNA, LSU-rRNA); part of maturation of SSU-rRNA from tricistronic rRNA transcript (SSU-rRNA, 5.8S rRNA, LSU-rRNA); part of maturation of 5.8S rRNA from tricistronic rRNA transcript (SSU-rRNA, 5.8S rRNA, LSU-rRNA)
Aspect: biological process
Evidence codes: IBA biological aspect of ancestor

Genes annotated directly: involved in, IBA (14):
CG10993 CG40813 CG6999 RpS21 U3-55K CG32409 Bka CG32706 Pop1 CG11123 CG32708 Rtc1 CG5645 CG41562
